# Autosomal recessive spastic paraplegia type 69

Organism: Homo sapiens
Source: Orphanet rare diseases and associated genes

A rare, complex hereditary spastic paraplegia disorder characterized by infantile onset of progressive lower limb spasticity, global developmental delay, hyperreflexia, clonus and extensor plantar reflexes, associated with dysarthria, intellectual disability, cataracts and hearing impairment.

Associated genes (1):
- RAB3GAP2 (RAB3 GTPase activating non-catalytic protein subunit 2): disease-causing germline mutation(s), PMID:24482476

Identifier: ORPHA:401830
Parent terms: is a Autosomal recessive complex spastic paraplegia
